# hnmt

Organism: Homo sapiens
Source: Harmonizome dataset GeneRIF Biological Term Annotations
Set type: biological term
Association: gene-biological term associations from literature-supported statements describing functions of genes
Measurement: association by literature curation

histamine N-methyltransferase. In mammals, histamine is metabolized by two major pathways: N(tau)-methylation via histamine N-methyltransferase and oxidative deamination via diamine oxidase. This gene encodes the first enzyme which is found in the cytosol and uses S-adenosyl-L-methionine as the methyl donor. In the mammalian brain, the neurotransmitter activity of histamine is controlled by N(tau)-methylation as diamine oxidase is not found in the central nervous system. A common genetic polymorphism affects the activity levels of this gene product in red blood cells. Multiple alternatively spliced transcript variants that encode different proteins have been found for this gene. [provided by RefSeq, Jul 2008] (NCBI Entrez Gene Database, 3176)

Genes (2):
AOC1 HNMT
